Organism: Mus musculus
Source: Rat Genome Database disease ontology annotations
Evidence codes: IAGP association of genotype and phenotype

Genes annotated directly (1):
- Sftpc (surfactant associated protein C): IAGP from MouseDO

Disease: desquamative interstitial pneumonia
An idiopathic interstitial pneumonia that is characterized by the accumulation of bronchiolocentric alveolar macrophages in alveolar spaces and interstitial inflammation and involves mild bronchiolar fibrosis and chronic inflammation.
Identifier: DOID:0050158
Synonyms: DIP; familial desquamative interstitial pneumonia; familial desquamative interstitial pneumonitis; ILD, DESQUAMATIVE; Interstitial Lung Disease, Desquamative; RBILD
Parent terms: is a idiopathic interstitial pneumonia; is a interstitial lung disease; is a genetic disease
